Organism: Homo sapiens
Source: Orphanet rare diseases and associated genes

Associated genes (1):
- L2HGDH (L-2-hydroxyglutarate dehydrogenase): disease-causing germline mutation(s), PMID:20052767

Disease: L-2-hydroxyglutaric aciduria
L-2-hydroxyglutaric aciduria is a primarily neurological form of 2-hydroxyglutaric aciduria characterized by psychomotor retardation, cerebellar ataxia and variable macrocephaly or epilepsy.
Identifier: ORPHA:79314
Parent terms: is a 2-hydroxyglutaric aciduria; is a Rare syndromic intellectual disability without multiple congenital anomalies/dysmorphic syndrome
